# acetyltransferase activity

Organism: Escherichia coli K-12
Source: Gene Ontology annotations
Aspect: molecular function
Evidence codes: IDA direct assay; IEA electronic annotation; ISS sequence or structural similarity

Catalysis of the transfer of an acetyl group to an acceptor molecule.

Genes annotated directly (2):
- cheY (chemotaxis protein CheY): enables, IDA PMID:16630631
- wcaB (colanic acid biosynthesis acetyltransferase WcaB): enables, ISS PMID:8759852

Genes annotated directly: enables, IEA (6):
eutD, lacA, maa, nhoA, pta, wecH

Further genes annotated to more specific terms (30):
aceF, atoB, cysE, elaA, fadI, glmU, grcA, kbl, leuA, metA, patZ, pflB, phnO, rffC, rimI, rimJ, rimL, speG, tdcE, tmcA, wcaF, ycfT, ydcK, yedL, yhhY,
yiaC, yjaB, yjgM, ypeA, yqeF

Identifier: GO:0016407
Synonyms: acetylase activity
Parent terms: is a acyltransferase activity, transferring groups other than amino-acyl groups
Child terms with annotated genes: N-acetyltransferase activity (18); phosphate acetyltransferase activity (2); O-acetyltransferase activity (9); S-acetyltransferase activity (1); C-acetyltransferase activity (8)
